Disease: Coffin-Lowry syndrome
Species: Saccharomyces cerevisiae S288C
Database: Alliance of Genome Resources disease annotations
Description: A syndrome that is characterized by skeletal malformations, growth retardation, hearing deficit, paroxysmal movement disorders, and cognitive impairment in affected males and some carrier females, and has material basis in mutation in the RSK2 gene on chromosome Xp22.
Identifier: DOID:3783
Synonyms: CLS; Coffin syndrome; mental retardation with osteocartilaginous abnormalities
Parent terms: is a X-linked dominant disease; is a syndrome; is a X-Linked Intellectual Developmental Disorders
Evidence codes: IEA electronic annotation

Associated genes (1):
- YPK3 (putative protein kinase YPK3): implicated via orthology, IEA based on RPS6KA3 (Hsa), Rps6ka3 (Mmu)
